Organism: Homo sapiens
Source: Probes & Drugs

Targets (6):
- STK16 (serine/threonine kinase 16): inhibitor; biochemical pActivity 5.86
- TGFBR1 (transforming growth factor beta receptor 1): inhibitor; biochemical pActivity 5.87; cellular pActivity 6.55
- PIK3CA (phosphatidylinositol-4,5-bisphosphate 3-kinase catalytic subunit alpha): inhibitor; biochemical pActivity 6.65
- FYN (FYN proto-oncogene, Src family tyrosine kinase): inhibitor; biochemical pActivity 6.03
- ACVR1B (activin A receptor type 1B): inhibitor; biochemical pActivity 6.07
- PIK3CD (phosphatidylinositol-4,5-bisphosphate 3-kinase catalytic subunit delta): inhibitor; biochemical pActivity 6.97

Compound: GW873004X
